Gene list: negative regulation of intracellular signal transduction (GO:1902532)
Species: Caenorhabditis elegans
Database: WormEnrichr library GO Biological Process 2018
Set type: genes annotated to a Gene Ontology biological process

Genes (26):
tax-2 pde-5 gsa-1 let-754 gap-3 puf-8 pde-1 ric-8 cng-1 ced-9 tax-4 nimk-1 let-607 acy-3 aak-1 nprl-3 riok-1 pde-4 stam-1 nprl-2 kin-29 kin-2 egl-4 aak-2 depd-5
rpm-1
